Organism: Homo sapiens
Source: miEAA, miRWalk GO mature

microRNAs (58):
hsa-let-7b-5p hsa-miR-1-3p hsa-miR-106b-5p hsa-miR-10a-5p hsa-miR-10b-5p hsa-miR-122-5p hsa-miR-1226-3p hsa-miR-124-3p hsa-miR-125b-5p hsa-miR-1296-5p hsa-miR-130b-5p hsa-miR-146b-5p hsa-miR-149-5p hsa-miR-153-3p hsa-miR-155-5p hsa-miR-16-5p hsa-miR-17-5p hsa-miR-181a-5p hsa-miR-183-5p hsa-miR-18a-3p hsa-miR-191-5p hsa-miR-192-5p hsa-miR-193b-3p hsa-miR-197-3p hsa-miR-215-5p
hsa-miR-22-3p hsa-miR-221-3p hsa-miR-25-3p hsa-miR-26b-5p hsa-miR-296-3p hsa-miR-30d-5p hsa-miR-324-3p hsa-miR-324-5p hsa-miR-326 hsa-miR-328-3p hsa-miR-330-5p hsa-miR-331-3p hsa-miR-335-5p hsa-miR-339-5p hsa-miR-34a-5p hsa-miR-361-5p hsa-miR-378a-3p hsa-miR-378a-5p hsa-miR-421 hsa-miR-423-3p hsa-miR-425-3p hsa-miR-433-3p hsa-miR-455-3p hsa-miR-484 hsa-miR-505-3p
hsa-miR-615-3p hsa-miR-652-3p hsa-miR-7-5p hsa-miR-744-5p hsa-miR-877-3p hsa-miR-92a-3p hsa-miR-92b-3p hsa-miR-940

microRNA set: GO0016234 inclusion body
